Organism: Homo sapiens
Source: Gene Ontology annotations
Aspect: molecular function
Evidence codes: IDA direct assay; IEA electronic annotation

Genes annotated directly (1):
- ALDH3A2: enables, IDA PMID:18035827; IDA PMID:25047030; IEA

Genes annotated directly: enables, IEA (8):
ALDH7A1 ALDH9A1 ALDH3B1 ALDH1B1 ALDH1A1 ALDH3A1 ALDH3B2 ALDH2

GO term: medium-chain fatty aldehyde dehydrogenase (NAD+) activity
Catalysis of the reaction: a medium-chain fatty aldehyde + H2O + NAD+ = a medium chain fatty acid + 2 H+ + NADH.
Identifier: GO:0052814
Synonyms: medium-chain-aldehyde dehydrogenase activity
Parent terms: is a fatty aldehyde dehydrogenase (NAD+) activity
